Organism: Rattus norvegicus
Source: Gene Ontology annotations
Aspect: biological process
Evidence codes: IEA electronic annotation; ISO sequence orthology

Genes annotated directly (3):
- Avp (arginine vasopressin): involved in, IEA
- Drd5 (dopamine receptor D5): acts upstream of or within, ISO
- Oxt (oxytocin/neurophysin I prepropeptide): involved in, IEA

Further genes annotated to more specific terms (6):
- Avpr1a (arginine vasopressin receptor 1A)
- Ncoa1 (nuclear receptor coactivator 1)
- Ncoa2 (nuclear receptor coactivator 2)
- Ppp1r1b (protein phosphatase 1, regulatory (inhibitor) subunit 1B)
- Thra (thyroid hormone receptor alpha)
- Thrb (thyroid hormone receptor beta)

GO term: regulation of female receptivity
Any process that modulates the frequency, rate or extent of the willingness or readiness of a female to receive male advances.
Identifier: GO:0045924
Parent terms: is a female mating behavior; is a regulation of biological quality
Child terms with annotated genes: negative regulation of female receptivity (4); positive regulation of female receptivity (4)
